Set: regulation of myoblast proliferation
Species: Homo sapiens
Database: Harmonizome dataset GO Biological Process Annotations 2015
Description: Any process that modulates the frequency, rate or extent of myoblast proliferation. (Gene Ontology, GO_2000291)
Link: http://amigo.geneontology.org/amigo/term/GO:2000291
Set type: biological process

Genes (8):
- MSTN (myostatin)
- IGF1 (insulin like growth factor 1)
- SOX15 (SRY-box transcription factor 15)
- KLHL41 (kelch like family member 41)
- PAX7 (paired box 7)
- KCNA5 (potassium voltage-gated channel subfamily A member 5)
- PAXBP1 (PAX3 and PAX7 binding protein 1)
- PITX2 (paired like homeodomain 2)
